Disease: Paragangliomas with Sensorineural Hearing Loss
Species: Homo sapiens
Database: Rat Genome Database disease ontology annotations
Identifier: DOID:9006360
Synonyms: Paragangliomas 1, with or without deafness; PARAGANGLIOMAS 1 WITH SENSORINEURAL HEARING LOSS
Parent terms: is a pheochromocytoma/paraganglioma syndrome 1; is a sensorineural hearing loss
Evidence codes: IAGP association of genotype and phenotype

Genes annotated directly (1):
- SDHD (succinate dehydrogenase complex subunit D): IAGP from ClinVar PMID:11391796; IAGP from ClinVar PMID:11391798; IAGP from ClinVar PMID:11897817; 20 more
